Brain - Amygdala Male 60-69
Homo sapiens, Enrichr library GTEx Tissues V8 2023

Set type: genes expressed above or below average in a tissue or tissue sample
Resource: https://gtexportal.org/home/

Up-regulated or higher (100):
ACBD7, AIFM3, ALDH7A1, AMZ1, APC, B3GAT1, BCAN, C1QL1, C1QL2, CAMK2N1, CDH20, CDH4, COX6A1, CPNE6, CSPG5, CTNNA2, CTNND2, DEAF1, DLL3, DSCAM, DTNA, ELFN2, ENHO, ETNPPL, FAM107A,
FAM181B, FBXO2, FGF1, FXYD7, GDF11, GPM6A, HDDC2, HIPK2, HMX1, HSD11B1L, KCNG4, KCNIP1, KCNK4, KCNN1, KCTD4, KIF5A, KIF5C, KLRC2, KLRC3, LHFPL3, LHX2, LIX1, LUZP2, LY6H, MAP4K4,
MAPK8IP2, MEIS3, MLC1, MT3, MTURN, MYRIP, NANOS3, NCS1, NECAB2, NKAIN4, NPAS3, NR2E1, NTNG2, NTRK2, NTSR2, OCM, OLIG1, OLIG2, OPALIN, PAIP2B, PALM, PCDH11Y, PCDH15, PHACTR3, PTPRZ1,
RAPGEF4, RASL10A, RIMS2, RTP5, SCD5, SFXN5, SHTN1, SLC25A18, SLC38A8, SLCO1A2, SMOX, SNCG, SOX2, STON2, STOX1, STUM, SYTL5, TFAP2D, TFPT, TMEM160, TNR, TTC9B, TTYH1, UCMA, ZBTB8B
